Skin-memory B Cell
Homo sapiens, Enrichr library Tabula Sapiens

Set type: marker genes of a cell type
Resource: https://tabula-sapiens-portal.ds.czbiohub.org/

Genes (99):
- B2M (beta-2-microglobulin)
- BTG1 (BTG anti-proliferation factor 1)
- CD74 (CD74 molecule)
- CSTB (cystatin B)
- CXCR4 (C-X-C motif chemokine receptor 4)
- DDIT4 (DNA damage inducible transcript 4)
- EEF1A1 (eukaryotic translation elongation factor 1 alpha 1)
- EIF1 (eukaryotic translation initiation factor 1)
- FAU (FAU ubiquitin like and ribosomal protein S30 fusion)
- FTH1 (ferritin heavy chain 1)
- FTL (ferritin light chain)
- GAPDH (glyceraldehyde-3-phosphate dehydrogenase)
- GNAS (GNAS complex locus)
- HLA-B (major histocompatibility complex, class I, B)
- HLA-DRA (major histocompatibility complex, class II, DR alpha)
- HSPA1A (heat shock protein family A (Hsp70) member 1A)
- JUND (JunD proto-oncogene, AP-1 transcription factor subunit)
- LGALS1 (galectin 1)
- MT-ATP6 (mitochondrially encoded ATP synthase 6)
- MT-CO1 (mitochondrially encoded cytochrome c oxidase I)
- MT-CO2 (mitochondrially encoded cytochrome c oxidase II)
- MT-CO3 (mitochondrially encoded cytochrome c oxidase III)
- MT-ND1 (mitochondrially encoded NADH dehydrogenase 1)
- MT-ND3 (mitochondrially encoded NADH dehydrogenase 3)
- MT-ND4 (mitochondrially encoded NADH dehydrogenase 4)
- MT2A (metallothionein 2A)
- NACA (nascent polypeptide associated complex subunit alpha)
- OAZ1 (ornithine decarboxylase antizyme 1)
- PFDN5 (prefoldin subunit 5)
- PTMA (prothymosin alpha)
- RACK1 (receptor for activated C kinase 1)
- RPL11 (ribosomal protein L11)
- RPL12 (ribosomal protein L12)
- RPL14 (ribosomal protein L14)
- RPL15 (ribosomal protein L15)
- RPL18 (ribosomal protein L18)
- RPL18A (ribosomal protein L18a)
- RPL19 (ribosomal protein L19)
- RPL21 (ribosomal protein L21)
- RPL23A (ribosomal protein L23a)
- RPL26 (ribosomal protein L26)
- RPL28 (ribosomal protein L28)
- RPL29 (ribosomal protein L29)
- RPL3 (ribosomal protein L3)
- RPL30 (ribosomal protein L30)
- RPL32 (ribosomal protein L32)
- RPL34 (ribosomal protein L34)
- RPL35A (ribosomal protein L35a)
- RPL36 (ribosomal protein L36)
- RPL37 (ribosomal protein L37)
- RPL37A (ribosomal protein L37a)
- RPL38 (ribosomal protein L38)
- RPL39 (ribosomal protein L39)
- RPL41 (ribosomal protein L41)
- RPL5 (ribosomal protein L5)
- RPL6 (ribosomal protein L6)
- RPL7A (ribosomal protein L7a)
- RPL8 (ribosomal protein L8)
- RPL9 (ribosomal protein L9)
- RPLP0 (ribosomal protein lateral stalk subunit P0)
- RPLP1 (ribosomal protein lateral stalk subunit P1)
- RPLP2 (ribosomal protein lateral stalk subunit P2)
- RPS10 (ribosomal protein S10)
- RPS13 (ribosomal protein S13)
- RPS14 (ribosomal protein S14)
- RPS15 (ribosomal protein S15)
- RPS15A (ribosomal protein S15a)
- RPS16 (ribosomal protein S16)
- RPS18 (ribosomal protein S18)
- RPS19 (ribosomal protein S19)
- RPS2 (ribosomal protein S2)
- RPS21 (ribosomal protein S21)
- RPS23 (ribosomal protein S23)
- RPS24 (ribosomal protein S24)
- RPS25 (ribosomal protein S25)
- RPS26 (ribosomal protein S26)
- RPS27 (ribosomal protein S27)
- RPS27A (ribosomal protein S27a)
- RPS28 (ribosomal protein S28)
- RPS29 (ribosomal protein S29)
- RPS3 (ribosomal protein S3)
- RPS3A (ribosomal protein S3A)
- RPS4X (ribosomal protein S4 X-linked)
- RPS5 (ribosomal protein S5)
- RPS6 (ribosomal protein S6)
- RPS7 (ribosomal protein S7)
- RPS8 (ribosomal protein S8)
- RPS9 (ribosomal protein S9)
- RPSA (ribosomal protein SA)
- S100A6 (S100 calcium binding protein A6)
- SRGN (serglycin)
- TMSB10 (thymosin beta 10)
- TMSB4X (thymosin beta 4 X-linked)
- TPT1 (tumor protein, translationally-controlled 1)
- TSC22D3 (TSC22 domain family member 3)
- TXNIP (thioredoxin interacting protein)
- VIM (vimentin)
- ZFP36 (ZFP36 zinc finger CCCH-type)
- ZFP36L2 (ZFP36 like 2 zinc finger CCCH-type)
